Relations of Homo sapiens G6PC1 in MSigDB transcription factor motif sets, through Pathway Commons

G6PC1 has its expression controlled by ATF2; FOXA1; GFI1; HNF1A [PMID 9369482]; HNF4A; LEF1; NFIL3; NR1H4; TCF4.